Set: PMC3234240__F2
Species: Homo sapiens
Database: Harmonizome dataset PFOCR Pathway Figure Associations 2024
Description: Radiation-Induced Signaling Results in Mitochondrial Impairment in Mouse Heart at 4 Weeks after Exposure to X-Rays (Pathway Figure Optical Character Recognition, )
Study: PMC3234240
Link: https://pfocr.wikipathways.org/figures/PMC3234240__F2.html
Set type: pathway
Association: protein-pathway associations extracted from figures in published literature
Measurement: association by literature curation

Genes (14):
APP, NDUFB10, COX7A1, CISD1, PDK3, COXFA4, SNCA, CREB1, ACTG2, MYH6, TNF, IL5, PDK2, CKMT2
